# protein-glutamine N-methyltransferase activity

Organism: Xenopus laevis
Source: Gene Ontology annotations
Aspect: molecular function
Evidence codes: IEA electronic annotation

Catalysis of the reaction: L-glutaminyl-[protein] + S-adenosyl-L-methionine = N(5)-methyl-L-glutaminyl-[protein] + S-adenosyl-L-homocysteine + H+.

Genes annotated directly (1):
- hemk2.L (HemK methyltransferase 2, ETF1 glutamine and histone H4 lysine L homeolog): enables, IEA

Further genes annotated to more specific terms (2):
- fbl.S (fibrillarin S homeolog)
- hemk1.L (HemK methyltransferase family member 1 L homeolog)

Identifier: GO:0036009
Synonyms: protein glutamine N-methylase activity; protein glutamine N-methyltransferase activity
Parent terms: is a N-methyltransferase activity; is a protein methyltransferase activity; is a S-adenosylmethionine-dependent methyltransferase activity
Child terms with annotated genes: peptide chain release factor N(5)-glutamine methyltransferase activity (1); histone H2AQ104 methyltransferase activity (1)
